Organism: Homo sapiens
Source: Enrichr library Enrichr Users Contributed Lists 2020
Set type: gene lists contributed by users
Resource: https://maayanlab.cloud/Enrichr

Genes (41):
ATF3, BCL3, BTG2, CEBPB, CEBPD, CSRNP1, DUSP1, EGR1, FOS, FOSB, GADD45B, IER2, IER3, IL6ST, IRF1, JUN, JUNB, KLF2, KLF6, MAFF, MAP3K8, MCL1, NFIL3, NFKBIA, NR4A1,
PER1, PNRC1, PPP1R15A, RGS1, RHOB, SAT1, SERTAD1, SOCS3, STAT3, TIPARP, TNFAIP3, TRIB1, TSC22D3, ZC3H12A, ZFAND5, ZFP36L1

Gene list: Co-expressed genes to ZFP36
